Organism: Xenopus tropicalis
Source: Gene Ontology annotations
Aspect: biological process
Evidence codes: IEA electronic annotation

Genes annotated directly (1):
- tyk2 (tyrosine kinase 2): acts upstream of or within, IEA

Further genes annotated to more specific terms (100):
- ambra1 (autophagy/beclin-1 regulator 1)
- axl (AXL receptor tyrosine kinase)
- bank1
- bcl6 (BCL6, transcription repressor)
- btn2a1 (butyrophilin subfamily 2 member A1)
- btn2a2 (butyrophilin subfamily 2 member A2)
- btn3a2 (butyrophilin subfamily 3 member A3-like)
- btnl10 (butyrophilin-like protein 10 gene 1)
- btnl8 (butyrophilin like 8)
- cbl (Cbl proto-oncogene, E3 ubiquitin protein ligase)
- cblb (Cbl proto-oncogene B, E3 ubiquitin protein ligase)
- cd19 (CD19 molecule)
- cd22 (CD22 molecule)
- cd274 (CD274 molecule)
- cd28 (CD28 molecule)
- cd80 (CD80 molecule)
- cd86
- cela2a (chymotrypsin like elastase 2A)
- cst7 (cystatin F)
- ctla4 (cytotoxic T-lymphocyte associated protein 4)
- cyrib (CYFIP related Rac1 interactor B)
- dock8 (dedicator of cytokinesis 8)
- gpr183.2 (G protein-coupled receptor 183, gene 2)
- hhla2 (HHLA2 member of B7 family)
- hmces
- hspd1 (heat shock protein family D (Hsp60) member 1)
- hsph1 (heat shock protein family H (Hsp110) member 1)
- icos (inducible T-cell costimulator)
- icoslg
- igf2 (insulin like growth factor 2)
- igf3 (insulin-like growth factor 3)
- inpp5d (inositol polyphosphate-5-phosphatase D)
- jak2 (Janus kinase 2 (a protein tyrosine kinase))
- jak3 (Janus kinase 3 (a protein tyrosine kinase, leukocyte))
- kars1 (lysyl-tRNA synthetase 1)
- klhl25 (kelch like family member 25)
- lgals9 (galectin 9)
- lgals9b (galectin 9B)
- lgals9c (lectin, galactoside-binding, soluble, 9C)
- LOC100485233 (putative selection and upkeep of intraepithelial T-cells protein 1 homolog)
- LOC100486158 (uncharacterized LOC100486158)
- LOC100486763 (butyrophilin subfamily 3 member A2)
- LOC100489320
- LOC100489603
- LOC100492877 (butyrophilin subfamily 2 member A2)
- LOC100494525 (butyrophilin-like protein 10)
- LOC100495215 (selection and upkeep of intraepithelial T-cells protein 2-like)
- LOC100495695 (butyrophilin-like protein 8)
- LOC100496169 (selection and upkeep of intraepithelial T-cells protein 6)
- LOC100496798 (butyrophilin subfamily 1 member A1)
- LOC100496873 (uncharacterized LOC100496873)
- LOC100496876 (selection and upkeep of intraepithelial T-cells protein 2)
- LOC100497039 (selection and upkeep of intraepithelial T-cells protein 2)
- LOC100497195 (selection and upkeep of intraepithelial T-cells protein 2)
- LOC101731191
- LOC101731430 (selection and upkeep of intraepithelial T-cells protein 2-like)
- LOC101731445 (butyrophilin-like protein 10)
- LOC101732679 (selection and upkeep of intraepithelial T-cells protein 2)
- LOC101733331 (butyrophilin subfamily 3 member A2)
- LOC101733514 (selection and upkeep of intraepithelial T-cells protein 1)
- LOC101733573 (butyrophilin subfamily 3 member A2)
- LOC101733623 (selection and upkeep of intraepithelial T-cells protein 2)
- LOC101734343 (chymotrypsin-like elastase family member 2A)
- LOC105945166 (selection and upkeep of intraepithelial T-cells protein 1)
- LOC105945375
- LOC105945593 (CD276 antigen homolog)
- LOC105945712
- LOC105948244
- LOC108644855 (butyrophilin-like protein 2)
- LOC108645255 (tyrosine-protein phosphatase non-receptor type substrate 1)
- LOC116406483 (butyrophilin subfamily 3 member A2-like)
- LOC116406665 (selection and upkeep of intraepithelial T-cells protein 2-like)
- LOC116406856 (myelin-oligodendrocyte glycoprotein-like)
- LOC116411566 (CD276 antigen-like)
- LOC116412071 (chymotrypsin-like elastase family member 2A)
- mfsd2b (major facilitator superfamily domain-containing protein 2b)
- mhc2-daa (major histocompatibility complex, class II, DA alpha)
- mhc2-dab (major histocompatibility complex, class II, DA beta)
- mhc2-dcb (major histocompatibility complex, class II, DC beta)
- mhc2-dma (major histocompatibility complex, class II, DM alpha)
- pag1 (phosphoprotein membrane anchor with glycosphingolipid microdomains 1)
- pdcd1lg2
- ppp2r3c (protein phosphatase 2 regulatory subunit B', gamma)
- ptpn22 (protein tyrosine phosphatase non-receptor type 22)
- samsn1 (SAM domain, SH3 domain and nuclear localization signals 1)
- sash3 (SAM and SH3 domain containing 3)
- sh3rf1 (SH3 domain containing ring finger 1)
- shpk (sedoheptulokinase)
- svep1 (sushi, von Willebrand factor type A, EGF and pentraxin domain containing 1)
- tmx1 (thioredoxin-related transmembrane protein 1)
- tnfaip8l2 (TNF alpha induced protein 8 like 2)
- tnfrsf14 (TNF receptor superfamily member 14)
- tnfrsf21 (tumor necrosis factor receptor superfamily member 21)
- tnfsf13 (TNF superfamily member 13)
- tp53bp1 (tumor protein p53 binding protein 1)
- vsir (V-set immunoregulatory receptor)
- vtcn1
- vtcn1.2
- XB5720005 (provisional ortholog of NFAT activating protein with ITAM motif 1)
- zfp36l2 (ZFP36 ring finger protein-like 2)

GO term: regulation of cell activation
Any process that modulates the frequency, rate or extent of cell activation, the change in the morphology or behavior of a cell resulting from exposure to an activating factor such as a cellular or soluble ligand.
Identifier: GO:0050865
Parent terms: is a regulation of cellular process; is a regulation of multicellular organismal process
Regulates: regulates cell activation
Child terms with annotated genes: regulation of leukocyte activation (92); regulation of platelet activation (7); negative regulation of cell activation (22); positive regulation of cell activation (33)
